Acute Lung Injury/Acute Respiratory Distress Syndrome (Ards)
Homo sapiens, Harmonizome dataset DisGeNET Gene-Disease Associations

Link: https://www.disgenet.org/browser/0/1/0/C4534309
Set type: disease
Association: gene-disease associations curated from genetic association studies
Measurement: genetic association by data aggregation from genome-wide association and other genetic association studies

Genes (12):
MARCKS, ACE, FGF7, S1PR3, IRF1, TNFAIP3, KEAP1, EDN1, GABPA, MYLK, SPHK1, NFE2L2
